Organism: Mus musculus
Source: miEAA, miRWalk GO mature

microRNAs (6):
mmu-miR-124-3p mmu-miR-15a-5p mmu-miR-24-3p mmu-miR-26a-5p mmu-miR-30e-5p mmu-miR-340-5p

microRNA set: GO0032183 sumo binding
